Organism: Mus musculus
Source: Gene Ontology annotations
Aspect: molecular function
Evidence codes: IBA biological aspect of ancestor; IDA direct assay; IEA electronic annotation; ISO sequence orthology; ISS sequence or structural similarity

Genes annotated directly (7):
- Pik3c2a: enables, IEA; ISS; IBA; ISO
- Pik3c2b: enables, IEA; IBA; ISO
- Pik3c2g: enables, IDA PMID:9514948; IEA; IBA; ISO
- Pik3ca: enables, IBA
- Pik3cb: enables, IBA
- Pik3cd: enables, IBA
- Pik3cg: enables, IEA; ISS; IBA; ISO

GO term: 1-phosphatidylinositol-4-phosphate 3-kinase activity
Catalysis of the reaction: a 1-phosphatidyl-1D-myo-inositol 4-phosphate + ATP = a 1-phosphatidyl-1D-myo-inositol 3,4-bisphosphate + ADP + H+.
Identifier: GO:0035005
Synonyms: phosphatidylinositol-4-phosphate 3-kinase activity
Parent terms: is a phosphatidylinositol kinase activity
